Organism: Homo sapiens
Source: HGNC gene groups

Members (5):
- HSP90AA1 (heat shock protein 90 alpha family class A member 1)
- HSP90AA3P (heat shock protein 90 alpha family class A member 3, pseudogene)
- HSP90AB1 (heat shock protein 90 alpha family class B member 1)
- TRAP1 (TNF receptor associated protein 1)
- HSP90B1 (heat shock protein 90 beta family member 1)

Gene group: Heat shock 90kDa proteins (HSP90)
Hsp90 ( heat shock protein 90 ) is a chaperone protein that assists other proteins to fold properly, stabilizes proteins against heat stress, and aids in protein degradation. It also stabilizes a number of proteins required for tumor growth, which is why Hsp90 inhibitors are investigated as anti-cancer drugs.  Heat shock proteins, as a class, are among the most highly expressed cellular proteins across all species. As their name implies, heat shock proteins protect cells when stressed by elevated temperatures. They account for 1-2% of total protein in unstressed cells. However, when cells are heated, the fraction of heat shock proteins increases to 4-€“6% of cellular proteins.
Identifier: HGNC group 586
Parent terms: subgroup of Heat shock proteins
